# PRKG2

Organism: Homo sapiens
Source: miEAA, miRTarBase mature

microRNAs (33):
hsa-miR-548ar-5p, hsa-miR-548bb-5p, hsa-miR-6875-3p, hsa-miR-548ab, hsa-miR-4659a-3p, hsa-miR-4659b-3p, hsa-miR-8054, hsa-miR-548d-5p, hsa-miR-548o-5p, hsa-miR-548aq-5p, hsa-miR-548k, hsa-miR-548c-5p, hsa-miR-548av-5p, hsa-miR-548ay-5p, hsa-miR-548j-5p, hsa-miR-548l, hsa-miR-548y, hsa-miR-452-3p, hsa-miR-548b-5p, hsa-miR-548ap-5p, hsa-miR-559, hsa-miR-548h-5p, hsa-miR-548ad-5p, hsa-miR-548ak, hsa-miR-548a-5p,
hsa-miR-1-3p, hsa-miR-335-5p, hsa-miR-548as-5p, hsa-miR-548au-5p, hsa-miR-548i, hsa-miR-548am-5p, hsa-miR-548w, hsa-miR-548ae-5p
